# abdominal ventral monoscolopidial chordotonal organ vch2

Organism: Drosophila melanogaster
Source: FlyBase phenotype annotations (phenotypic class, or the anatomical structure affected)

Ventral monoscolopidial chordotonal organ of larval abdominal segments 1-7, innervated by a single neuron - vch2 (vchB).

Genes whose perturbation gives this phenotype (1):
- NetA (Netrin-A): NetA<BG02298> (third instar larval stage) PMID:26794680

Identifier: FBbt:00007255
Synonyms: vchB
Parent terms: is a larval sense organ; is a monoscolopidial chordotonal organ; part of larval ventral sensory cluster of A1-7
